Set: Gastro-Enteropancreatic Neuroendocrine Tumor
Species: Homo sapiens
Database: Harmonizome dataset DisGeNET Gene-Disease Associations
Link: https://www.disgenet.org/browser/0/1/0/C2930967
Set type: disease
Association: gene-disease associations curated from genetic association studies
Measurement: genetic association by data aggregation from genome-wide association and other genetic association studies

Genes (41):
- ASCL1 (achaete-scute family bHLH transcription factor 1)
- CD53 (CD53 molecule)
- CD86 (CD86 molecule)
- CHGA (chromogranin A)
- CIITA (class II major histocompatibility complex transactivator)
- CRP (C-reactive protein)
- CXCR4 (C-X-C motif chemokine receptor 4)
- ELK3 (ETS transcription factor ELK3)
- EOMES (eomesodermin)
- EPHB1 (EPH receptor B1)
- ERBB2 (erb-b2 receptor tyrosine kinase 2)
- GAST (gastrin)
- GATA3 (GATA binding protein 3)
- GCG (glucagon)
- GFI1 (growth factor independent 1 transcriptional repressor)
- GLO1 (glyoxalase I)
- GNA12 (G protein subunit alpha 12)
- GRN (granulin precursor)
- HMGA1 (high mobility group AT-hook 1)
- IKZF1 (IKAROS family zinc finger 1)
- IKZF3 (IKAROS family zinc finger 3)
- IL10 (interleukin 10)
- IL2 (interleukin 2)
- IL2RB (interleukin 2 receptor subunit beta)
- IL6 (interleukin 6)
- INSR (insulin receptor)
- NFKB1 (nuclear factor kappa B subunit 1)
- NOTCH2 (notch receptor 2)
- NTRK1 (neurotrophic receptor tyrosine kinase 1)
- ORAI3 (ORAI calcium release-activated calcium modulator 3)
- POU2F2 (POU class 2 homeobox 2)
- PTPRC (protein tyrosine phosphatase receptor type C)
- RUNX3 (RUNX family transcription factor 3)
- SCML2 (Scm polycomb group protein like 2)
- SERPINA1 (serpin family A member 1)
- SLC6A2 (solute carrier family 6 member 2)
- SMUG1 (single-strand-selective monofunctional uracil-DNA glycosylase 1)
- SST (somatostatin)
- TEK (TEK receptor tyrosine kinase)
- TPM3 (tropomyosin 3)
- VEGFA (vascular endothelial growth factor A)
